GO term: peptidyl-lysine deacetylation
Species: Candida albicans SC5314
Database: Gene Ontology annotations
Description: The removal of an acetyl group from an acetylated lysine residue in a peptide or protein.
Identifier: GO:0034983
Parent terms: is a protein deacetylation; is a peptidyl-lysine modification
Aspect: biological process
Evidence codes: IDA direct assay

Genes annotated directly (1):
- HOS2 (histone deacetylase): acts upstream of or within, IDA PMID:25110576
